# PMC10313451-NIHMS1821833-supplement-Supplementary Material.pdf-45-ATF4 ATF4

Organism: Homo sapiens
Source: Enrichr library Rummagene transcription factors
Set type: gene sets mined from supplementary tables of open-access papers
Resource: https://rummagene.com/

Genes (39):
SESN2, ENPP1, LAMA3, PCSK1N, SFXN3, TMEM150A, MAP3K12, FAM20C, TRIM2, DNAJB9, PPT1, CYSTM1, CALU, KCNK15, CYFIP2, RPL22L1, PIM3, S100A14, CDK18, PLEKHH2, LGALS3BP, PLD3, GRN, MCOLN3, CERS4,
BCAS3, GNPDA1, CDK6, CDK20, CRACD, PHF21A, KLHL5, CCNB1IP1, GFPT1, RRAGC, FLCN, TNFRSF21, FMNL2, MYO15B

Study: PMC10313451
